GDP binding
Xenopus laevis, Gene Ontology annotations

Binding to GDP, guanosine 5'-diphosphate.

Identifier: GO:0019003
Parent terms: is a guanyl ribonucleotide binding; is a anion binding
Aspect: molecular function
Evidence codes: IEA electronic annotation; ISS sequence or structural similarity

Genes annotated directly (3):
- rragd.S (Ras related GTP binding D S homeolog): enables, IEA
- rragc.S (Ras related GTP binding C S homeolog): enables, IEA
- rragd.L (Ras related GTP binding D L homeolog): enables, IEA

Genes annotated directly: enables, ISS (6):
- arf6.2.S (ADP ribosylation factor 6 S homeolog)
- arl3.S (ARF like GTPase 3 S homeolog)
- gnai1.S (guanine nucleotide binding protein (G protein), alpha inhibiting activity polypeptide 1 S homeolog)
- gnai3.S (G protein subunit alpha i3 S homeolog)
- nme3.L (NME/NM23 nucleoside diphosphate kinase 3 L homeolog)
- nme3.S (NME/NM23 nucleoside diphosphate kinase 3 S homeolog)
